# PPP4R1

Organism: Homo sapiens
Source: miEAA, miRTarBase mature

microRNAs (2):
hsa-miR-101-3p, hsa-miR-149-5p
